Phenotype: increased septation index in stationary phase
Species: Schizosaccharomyces pombe
Database: PomBase single-locus phenotype annotations
Description: A cell population phenotype in which the septation index is higher than normal in a population in stationary phase. The septation index is the proportion of the population undergoing septation at any given time.
Identifier: FYPO:0003536
Synonyms: increased septation index during stationary phase
Parent terms: is a increased septation index

Genes whose perturbation gives this phenotype (4):
- pmk1 (MAP kinase Pmk1): pmk1delta (deletion, microscopy) PMID:8943330
- kin1 (MARK/PAR-1 kinase Kin1): kin1delta (deletion, microscopy) PMID:14596912
- par1 (serine/threonine protein phosphatase PP2A regulatory subunit B-56 Par1): par1delta (deletion, microscopy) PMID:10757751
- par2 (serine/threonine protein phosphatase PP2A regulatory subunit B-56 Par2): par2delta (deletion, microscopy) PMID:10757751
